Organism: Homo sapiens
Source: Enrichr library PheWeb 2019
Set type: genes mapped to variants associated with a trait
Resource: http://pheweb.sph.umich.edu/

Genes (20):
GLI3, SH3GL2, GFRA2, MEN1, RBM25, THADA, RNF182, TRAPPC10, OR4M2, ANO4, SAMD5, PWP2, TRAF3, PCSK6, EPHA7, FAM167A, WEE1, MYO3A, TRHDE, OR9Q1

Gene list: Abnormal function study of cardiovascular system
